Organism: Rattus norvegicus
Source: Reactome, Enrichment Map gene sets
Note: members projected from human orthologs

Genes (94):
Actr1a, Ahi1, Akap9, Alms1, B9d1, B9d2, C2cd3, Cc2d2a, Ccp110, Cdk1, Cdk5rap2, Cep131, Cep135, Cep152, Cep162, Cep164, Cep192, Cep250, Cep290, Cep41, Cep43, Cep57, Cep63, Cep70, Cep72,
Cep76, Cep78, Cep83, Cep89, Cep97, Cetn2, Ckap5, Clasp1, Cpap, Csnk1d, Csnk1e, Dctn1, Dctn2, Dctn3l1, Dync1h1, Dync1i2, Dynll1, Fbf1, Haus1, Haus4, Haus5, Haus6, Haus7, Haus8, Hsp90aa1,
Iqcb1, Kif24, Mapre1, Mark4, Mks1, Nde1, Nedd1, Nek2l1, Ninl, Nphp1, Nphp4, Odf2, Ofd1, Pafah1b1, Pcm1, Pcnt, Plk1, Plk4, Ppp2r1a, Prkaca, Prkar2b, Rab11a, Rab3ip, Rab8a, Rpgrip1l,
Sclt1, Sdccag8, Septin2, Sfi1, Ssna1, Tctn1, Tctn2, Tctn3, Tmem216, Tmem67, Ttbk2, Tuba1a, Tuba4a, Tubb4a, Tubb4b, Tubb5, Tubg1, Ywhae, Ywhag

Pathway: Anchoring of the basal body to the plasma membrane
Identifier: 10186451
